SUMO1 (small ubiquitin like modifier 1)
Homo sapiens, TransmiR v3, ChIP-seq

Level 1: binding at a predicted promoter (114):
hsa-mir-10396a, hsa-mir-10396b, hsa-mir-10398, hsa-mir-10401, hsa-mir-10a, hsa-mir-1181, hsa-mir-12114, hsa-mir-12119, hsa-mir-12122, hsa-mir-12127, hsa-mir-12128, hsa-mir-12136, hsa-mir-1225, hsa-mir-1228, hsa-mir-1233-2, hsa-mir-1234, hsa-mir-1244-1, hsa-mir-1302-10, hsa-mir-1302-2, hsa-mir-1302-5, hsa-mir-1322, hsa-mir-139, hsa-mir-146b, hsa-mir-181c, hsa-mir-181d,
hsa-mir-191, hsa-mir-192, hsa-mir-193b, hsa-mir-194-2, hsa-mir-212, hsa-mir-218-2, hsa-mir-2278, hsa-mir-23b, hsa-mir-24-1, hsa-mir-26b, hsa-mir-27b, hsa-mir-3128, hsa-mir-3137, hsa-mir-3155a, hsa-mir-3180-5, hsa-mir-3183, hsa-mir-3615, hsa-mir-3648-1, hsa-mir-3648-2, hsa-mir-365a, hsa-mir-3684, hsa-mir-3686, hsa-mir-3691, hsa-mir-371b, hsa-mir-378d-1,
hsa-mir-3921, hsa-mir-425, hsa-mir-4323, hsa-mir-4443, hsa-mir-4478, hsa-mir-4520-2, hsa-mir-4521, hsa-mir-4530, hsa-mir-4638, hsa-mir-4640, hsa-mir-4672, hsa-mir-4687, hsa-mir-4690, hsa-mir-4706, hsa-mir-4739, hsa-mir-4746, hsa-mir-4748, hsa-mir-4793, hsa-mir-483, hsa-mir-5088, hsa-mir-5186, hsa-mir-5188, hsa-mir-5194, hsa-mir-548ay, hsa-mir-548h-2,
hsa-mir-548o, hsa-mir-548u, hsa-mir-548v, hsa-mir-564, hsa-mir-5703, hsa-mir-5704, hsa-mir-5787, hsa-mir-585, hsa-mir-604, hsa-mir-6081, hsa-mir-6089-1, hsa-mir-613, hsa-mir-638, hsa-mir-6511b-1, hsa-mir-659, hsa-mir-663a, hsa-mir-6724-1, hsa-mir-6724-2, hsa-mir-6724-3, hsa-mir-6724-4, hsa-mir-6730, hsa-mir-6752, hsa-mir-6773, hsa-mir-6784, hsa-mir-6787,
hsa-mir-6793, hsa-mir-6799, hsa-mir-6828, hsa-mir-6845, hsa-mir-6859-2, hsa-mir-6862-2, hsa-mir-6872, hsa-mir-6881, hsa-mir-6887, hsa-mir-7-3, hsa-mir-7850, hsa-mir-9-2, hsa-mir-9-3, hsa-mir-938

Level 2: binding at a promoter supported by high-throughput data (83):
- hsa-mir-648
- hsa-mir-3179-4
- hsa-mir-6859-3
- hsa-mir-548e
- hsa-mir-579
- hsa-mir-1290
- hsa-mir-6874
- hsa-mir-196b
- hsa-mir-6125
- hsa-mir-658
- hsa-mir-4786
- hsa-mir-576
- hsa-mir-6766
- hsa-mir-4714
- hsa-mir-939
- hsa-mir-4695
- hsa-mir-1302-11
- hsa-mir-3611
- hsa-mir-5089
- hsa-mir-6513
- hsa-mir-6817
- hsa-mir-4448
- hsa-mir-6816
- hsa-mir-6859-1
- hsa-mir-762
- hsa-mir-8077
- hsa-mir-6866
- hsa-mir-1278
- hsa-mir-6849
- hsa-mir-4688
- hsa-mir-5697
- hsa-mir-6848
- hsa-mir-29b-2
- hsa-mir-6769a
- hsa-mir-5009
- hsa-mir-4646
- hsa-mir-1914
- hsa-mir-1292
- hsa-mir-3160-1
- hsa-mir-671
- hsa-mir-186
- hsa-mir-3179-1
- hsa-mir-6739
- hsa-mir-632
- hsa-mir-4485
- hsa-mir-3146
- hsa-mir-7106
- hsa-mir-4727
- hsa-mir-5094
- hsa-mir-6878
- hsa-mir-555
- hsa-mir-7111
- hsa-mir-4424
- hsa-mir-6758
- hsa-mir-5582
- hsa-mir-3192
- hsa-mir-3115
- hsa-mir-6516
- hsa-mir-3157
- hsa-mir-6755
- hsa-mir-29c
- hsa-mir-548ar
- hsa-mir-6791
- hsa-mir-6084
- hsa-mir-1273d
- hsa-mir-33a
- hsa-mir-647
- hsa-mir-1825
- hsa-mir-1180
- hsa-mir-6751
- hsa-mir-6781
- hsa-mir-6877
- hsa-mir-455
- hsa-mir-4721
- hsa-mir-4755
- hsa-mir-147b
- hsa-mir-6853
- hsa-mir-6852
- hsa-mir-1226
- hsa-mir-4651
- hsa-mir-4295
- hsa-mir-320b-2
- hsa-mir-4738
